Set: POLK
Species: Homo sapiens
Database: Harmonizome dataset Pathway Commons Protein-Protein Interactions
Description: polymerase (DNA directed) kappa. External and internal DNA-damaging agents continually threaten the integrity of genetic material in cells. Although a variety of repair mechanisms exist to remove the resulting lesions, some lesions escape repair and block the replication machinery. Members of the Y family of DNA polymerases, such as POLK, permit the continuity of the replication fork by allowing replication through such DNA lesions. Each Y family polymerase has a unique DNA-damage bypass and fidelity profile. POLK is specialized for the extension step of lesion bypass (summary by Lone et al., 2007 [PubMed 17317631]).[supplied by OMIM, Jan 2010] (NCBI Entrez Gene Database, 51426)
Link: http://www.ncbi.nlm.nih.gov/gene/51426
Set type: interacting protein
Association: protein-protein associations from low-throughput or high-throughput protein-protein interaction data
Measurement: association by data aggregation

Genes (13):
MCM4, MCM6, MSH2, MSH6, PCNA, POLD1, RAD18, REV1, RPA1, TRAIP, UBC, XPO7, XRCC1
